Organism: Xenopus laevis
Source: Alliance of Genome Resources disease annotations
Evidence codes: IEA electronic annotation

Associated genes (3):
- cxcl8a.L (C-X-C motif chemokine ligand 8a gene 1 L homeolog): marker via orthology, IEA based on CXCL8 (Hsa)
- cxcl8a.S (C-X-C motif chemokine ligand 8a gene 1 S homeolog): marker via orthology, IEA based on CXCL8 (Hsa)
- mbl2.L (mannose binding lectin 2 L homeolog): implicated via orthology, IEA based on MBL2 (Hsa)

Disease: vulvovaginal candidiasis
A candidiasis that involves fungal infection of the vaginal mucous membranes in women caused by Candida albicans. The symptoms include intense vulval pruritus, burning, erythema and dyspareunia associated with a creamy white, curd-like discharge.
Identifier: DOID:2272
Synonyms: candidal cervix; candidal vulvovaginitis; candidiasis of vulva and vagina; monilial vaginitis; monilial vulvovaginitis; vulvovaginal candidiases
Parent terms: is a candidiasis; is a vulvovaginitis
